# combined deficiency of vitamin K-dependent clotting factors 2

Organism: Homo sapiens
Source: Rat Genome Database disease ontology annotations
Evidence codes: IAGP association of genotype and phenotype

A hereditary combined deficiency of vitamin K-dependent clotting factors that has material basis in homozygous or compound heterozygous mutation in the VKORC1 gene on chromosome 16p11.2.

Genes annotated directly (1):
- VKORC1 (vitamin K epoxide reductase complex subunit 1): IAGP from ClinVar; IAGP from OMIM; IAGP from ClinVar PMID:14765194; 5 more

Identifier: DOID:0112174
Synonyms: combined deficiency of vitamin K-dependent clotting factors, type 2; VKCFD2
Parent terms: is a autosomal recessive disease; is a hereditary combined deficiency of vitamin K-dependent clotting factors; is a Coagulation Protein Disorders
